GO term: amyloid-beta clearance
Species: Bos taurus
Database: Gene Ontology annotations
Description: The process in which amyloid-beta is removed from extracellular brain regions by mechanisms involving cell surface receptors.
Identifier: GO:0097242
Synonyms: beta-amyloid clearance
Parent terms: is a multicellular organismal process
Child terms with annotated genes: amyloid-beta clearance by transcytosis (4); amyloid-beta clearance by cellular catabolic process (8)
Aspect: biological process
Evidence codes: IBA biological aspect of ancestor; IEA electronic annotation

Genes annotated directly (1):
- MME (membrane metalloendopeptidase): involved in, IBA; IEA

Genes annotated directly: involved in, IEA (4):
C3, IDE, LDLR, SYK

Further genes annotated to more specific terms (8):
- CD36 (CD36 molecule (CD36 blood group))
- LOC518526 (CD36 molecule (thrombospondin receptor))
- LRP1 (LDL receptor related protein 1)
- LRP4 (LDL receptor related protein 4)
- LRPAP1 (LDL receptor related protein associated protein 1)
- PICALM (phosphatidylinositol binding clathrin assembly protein)
- RAB11B (RAB11B, member RAS oncogene family)
- TREM2 (triggering receptor expressed on myeloid cells 2)
